Gene set: hsa-miR-4495
Species: Homo sapiens
Database: Harmonizome dataset TargetScan Predicted Nonconserved microRNA Targets
Link: http://www.targetscan.org/cgi-bin/targetscan/vert_70/targetscan.cgi?mirg=hsa-miR-4495
Set type: microRNA
Association: target gene-microRNA associations predicted using nonconserved miRNA seed sequences
Measurement: association by computational motif search

Genes (588):
DLG1, EPHX2, SGK1, AZIN1, MMAA, NMT2, PRKRA, IPMK, PBK, DYNLT2, LRAT, DSC2, SLC4A10, RFX3, CTCFL, CERKL, PCDHB13, GPR19, PCLAF, NPY5R, FYRD1, PDS5A, SOX5, PAG1, ALDH1L2,
FCHO2, HLA-DQB1, GNPDA2, PIGL, ITGA1, IL36B, HTR2C, PPM1N, FKBP7, GK2, RRN3, MICU2, ZNF546, DNAJB9, RBM12B, AHCTF1, IBTK, BPY2C, REPS1, RNF139, ORC3, TMEM236, C15orf40, CRACD, MIS18BP1,
DLD, ALG13, TECPR2, BPY2B, RSL24D1, LSM1, BPY2, TGFBR2, SEC24D, NOTCH2, PXT1, NIPSNAP2, ZDHHC15, ELOVL2, RTL3, CPED1, CLEC10A, ZNF112, FNIP1, PTPRC, GIGYF2, CH25H, SERPINB8, NCOA4, CAB39,
UBE2E2, DDX60, MATN3, B4GALT4, GK, ICE2, AFG3L2, SMPDL3A, SEMA3E, ZFY, SPDYE6, RPS6KA5, POMP, C18orf54, ING3, DTNBP1, GNA13, VWDE, VPS35L, NUP160, ASAP2, C6orf118, CCDC43, STEAP4, DHFR,
TAF1B, PFDN4, BST1, MIR646HG, TOR1B, HECTD2, TMEM33, PRKAA1, TCERG1, STATH, ANAPC10, TOPBP1, EVI2B, GLO1, CRHR2, CCDC83, SMR3B, MED30, BAG5, FAM153B, ABCE1, FRMD4B, LRRC40, TNFSF13B, SLC28A3,
PCDHB12, DOK6, RGPD8, MORC1, RGPD3, FRMD6, PRXL2C, KDM5C, RGPD6, C22orf39, NKAIN3, PLEKHG7, GAGE1, GPD1L, CUL4A, RGPD4, DCPH1, DDX20, HRK, RHD, LRIT2, SEC23A, PTPN21, PNPLA8, PPHLN1,
MAP3K8, ZNF260, RYBP, STEAP3, P2RY14, S1PR5, NME9, BAZ2B, CEBPG, LRRC7, RGPD5, BBOX1, CCDC102B, CLEC14A, TFPI, ADH4, PDE3B, FBXO8, RBMY1F, LRRTM3, KCNJ13, FAM216A, UEVLD, PUS3, COQ6,
ZBTB6, CNN3, CACYBP, TASOR2, LILRB2, CNST, SLC6A6, AK9, TXNDC15, TMT1A, PARD3B, HELLS, SEC22C, UNC80, SDCCAG8, SMIM13, GLRB, TFEC, CAVIN2, MOB3B, BTN2A1, PM20D2, UBE3C, ADARB2, RBMY1J,
PCDH10, PTN, EDNRA, SLC17A2, SUCLG2, NTS, TLL1, GPR39, ZNF624, PCNX4, SNX18, N4BP2L1, ITGAD, PSMD10, KLF11, KIF1B, SNX10, SLCO6A1, MOSMO, ADAMTS18, ECPAS, SYAP1, ZNF100, C14orf39, ZGRF1,
PHF14, GLRA3, PPWD1, SLC25A20, MRE11, THSD7A, LAPTM4A, SPATA9, TTC17, HIF1A, PRDM1, CRTAP, TM4SF4, TBXAS1, ATP6V1C2, DFFB, DNER, CCDC74B, MRPL1, GTSE1, FAM24A, CCDC74A, MAN1A2, ZRANB2, RARRES1,
LY75, CANX, CNTN3, WDR12, BEST4, PHTF2, NUP93, RNASEH2B, PLCL1, HNRNPLL, B3GALT1, MPZL2, CSRP2, NEK4, ABCA13, CCDC144NL, CEP128, SERPINB9, MISO1, ZSCAN31, ARMCX5, GPI, FBXO33, CCDC51, ATP6V1G3,
CD44, ANKRD26, ZNF75A, DYNC2I1, PRSS12, TVP23B, SH3BGRL, BCKDHB, ZIC5, FREM1, RUNDC3B, CABLES2, DHFR2, PKP2, MAB21L2, LRRC34, SPACA1, PHF3, SCML2, GEMIN2, TVP23C, RALGAPA1, BOD1L1, SCML1, ERBB4,
ZNF716, ATXN7, SNRPE, BKGD, CRPPA, CLGN, MED10, SOCS6, DCUN1D1, FAM133B, ARHGEF3, NAA16, CXCL6, CLIP4, ATP6AP2, TMEM41B, ANKEF1, C4orf46, INSIG2, DMGDH, SCLT1, PLEKHS1, C20orf96, NMB, PBX3,
SPATA2, DOCK7, JMJD6, ABHD3, ASXL2, PHF6, LRPAP1, SLC25A36, ITGB2, PRKACB, ZNF333, SLC9B1, SIKE1, GNRHR, MAP3K15, SRPK2, PAQR3, PIP4P2, PLAA, SNX31, FZD1, ARV1, ABCC9, TFAM, PDK4,
B2M, MIS12, SAXO6, ANXA2R, ZNF586, GHSR, EMSY, CREBRF, GPR65, SAXO2, NIPA2, TADA1, TCEAL7, DEK, TAX1BP1, DNTTIP2, ADAM2, ZNF792, TBC1D12, VPS4B, DIO1, SFXN1, POLR3G, KCNC2, RAD51AP1,
RPEL1, MGARP, RHPN2, KLHDC10, SANBR, AHI1, PABPC4L, SFPQ, FGFR1OP2, CFAP44, SULT1C4, SLC9A2, PRR20E, DNAJC21, PRR20D, PRR20C, RANBP3L, CSN2, LIG3, WDR89, PRR20A, PRR20B, NOS2, KL, ANP32B,
DCAF10, SAV1, C8orf34, MARCHF5, LMO3, CADM2, NALF1, ADH7, KANSL3, LRRC2, PAX7, RAPH1, ZNF43, SERPINB5, ATP5MC3, COBLL1, STX16, GLRA2, DYNC2H1, MADCAM1, SRSF11, USP53, HPS5, RNF169, RNF6,
TCIM, XIRP2, ACADM, MEF2A, PSMF1, NEUROG2, CENPA, SCARA5, UBE2D3, SEC62, DZIP1L, UTY, NEUROG1, NCAN, SLC38A4, PSG1, TMEM45A, IL33, KLRD1, MAGEE2, DPY19L1, GLIPR1, CLEC12B, MLLT10, BTBD3,
PPP1CB, PGM2, PPFIA1, C4orf17, SLC36A2, ZNF680, GBP6, ARPC5, DIS3, COPA, RAG1, PSG8, ZNF682, ATP23, CIP2A, ZNF772, LMNTD1, SLC6A14, ZNF229, DDIAS, KRTAP3-3, GLS, DNAJC10, ABCA8, USF3,
DCLK3, CHRAC1, DIP2C, PDCL3, CLCA2, NEK3, FABP5, SETD9, RAB6D, PCDHB3, NFXL1, LRCH2, KCNJ6, FNBP1L, QKI, TOGARAM1, WDTC1, ADAMTS5, RUFY2, PARP16, MAP1LC3B, ZNF367, CXCL3, ADAM28, TENT2,
ZNF736, CPNE3, EIF4A3, ADA, CDKN2AIP, SRSF10, SLC16A12, MEIOB, PNPLA1, CHM, ATP1B3, LYZ, ANKRD18A, RAB23, TRIM39-RPP21, FUBP3, ACAT1, ATP7B, HSP90B1, EIF1AY, OTUD4, OPTN, U2SURP, RPP21, CENPH,
STK26, PID1, ZNF117, MAPK1, WDR33, MAPK14, CCDC121, STAU2, DTHD1, HTATIP2, ENPP4, ELF1, GNG2, LOX, CREM, TRPS1, RNF213, SUPT20H, HIF1AN, PLRG1, STAM, AKAP10, PIK3C2G, RFX6, ZBTB24,
PPM1A, LCORL, ANGPT2, PCDHB16, NFATC2IP, KIAA0408, ZNG1A, NMD3, TREML2, ZNF559, ZNG1C, DNAAF6, ZNG1E, EXTL2, MTCL3, LRCH1, ASIC1, CORIN, ZFYVE16, FGD5, TMTC4, PDCD2L, SLC26A7, DIXDC1, IGF1R,
ATP8A1, RABGEF1, TRIM52, SLC25A2, ZNG1F, NAPEPLD, ZNF326, BAG1, XYLB, FAM161A, SMARCC2, ST8SIA1, LDAF1
